# Zfp287 (zinc finger protein 287)

Organism: Mus musculus
Source: DoRothEA, low-confidence levels D and E
Confidence scale: A (highest, curated) to E (lowest, predicted from motifs or co-expression)

Confidence E, positive mode of regulation (493):
1110059G10Rik, 4932415D10Rik, 5730455P16Rik, 6030458C11Rik, Aar2, Abca3, Abraxas2, Acaa2, Acadsb, Acp2, Actr8, Adh5, Adprh, Adsl, Afg3l2, Aga, Aggf1, Agl, Aimp2, Ak8, Alg1, Alg14, Alg5, Alkbh2, Alkbh3,
Alkbh4, Alkbh8, Amacr, Anxa7, Ap5m1, Ap5s1, Apc, Apex1, Arid5a, Arl2bp, Armcx5, Arv1, Asb13, Asb8, Ascc1, Asf1a, Aste1, Atmin, Atp5f1c, Atp5pb, Atp6v1h, Atrn, Atxn10, B4galt3, Bbs4,
BC004004, BC025920, BC048403, Bcl9, Bpnt1, Brcc3, Brf2, Btf3l4, C1galt1c1, Ccdc188, Ccdc25, Ccdc71, Ccdc87, Ccnb3, Cct6b, Cdc123, Cdc23, Cdnf, Cenph, Cfap263, Chaf1b, Champ1, Chchd7, Chst10, Clcc1,
Clp1, Cog2, Cog6, Commd8, Copg2, Cops4, Cops7a, Cox18, Cpped1, Cpsf3, Cpt2, Crot, Cstf1, Cstf2, Cstf2t, Cul1, Cutc, Cyb561d2, Cyb5d2, Cyb5r1, Dars2, Dazap2, Dbr1, Dbt, Dclre1a,
Dclre1b, Ddb1, Ddx1, Ddx19a, Ddx19b, Ddx20, Ddx24, Ddx28, Ddx50, Decr1, Dhdds, Dhfr, Dhrs7b, Dhx36, Dhx57, Dis3l, Dld, Dmac2l, Dnajc24, Dnajc30, Dnase1l1, Dolk, Dsn1, Dstyk, Dtd1,
Dus4l, Eapp, Ehhadh, Eid1, Eid2, Eif2ak1, Eif2b1, Elac1, Elac2, Elp3, Elp6, Emc4, Enox2, Entpd5, Epm2a, Eprs1, Ercc4, Erich6, Erlec1, Exo5, Exoc1, Exog, Faap24, Fancm, Fastkd3,
Fbxl5, Fbxo21, Fbxo36, Fbxo38, Fbxo4, Fbxo9, Fbxw2, Fech, Fen1, Fez2, Fgfbp3, Fh1, Fktn, Frg1, Fuca1, Fuca2, Gde1, Gfm1, Ggact, Gk5, Gle1, Glo1, Glt8d1, Gnpda2, Golga5,
Gpd1l, Gpn1, Gpr34, Grin3a, Gsk3b, Gspt2, Gtf2e1, Gtf2h5, Gtf3c3, Gtf3c4, Hacl1, Hadha, Haus1, Hif1an, Hint2, Hlcs, Hrct1, Ifrd1, Ift22, Ift52, Ift70a1, Ift70a2, Ift70b, Impa1, Impact,
Ints14, Ipo9, Ipp, Irak1bp1, Itfg1, Jkamp, Jkampl, Jmjd6, Kat14, Kat7, Kbtbd4, Kcnab2, Kctd18, Kdm3b, Kdm4d, Kif20b, Kifbp, Klhl12, Kyat3, L2hgdh, Lactb2, Lancl1, Lancl2, Larp7, Lcmt2,
Ldhb, Lin52, Lyplal1, Lyrm2, Maged1, Magee1, Magi2, Map10, Mbtps2, Mcm2, Mcm4, Med29, Med7, Metap2, Mfsd1, Mipep, Mis18a, Mkrn1, Mlh1, Mmadhc, Mmut, Moap1, Mocs3, Morn2, Mppe1,
Mrm2, Mrpl10, Mrpl13, Mrpl15, Mrpl16, Mrpl44, Mrpl49, Mrps11, Mrps14, Mrps16, Mrps23, Mrps28, Msh2, Mtch2, Mtfmt, Mtif2, Mtmr6, Mtnap1, Nab2, Nat1, Nat2, Nat3, Nbn, Ncoa4, Ndufaf1,
Ndufs1, Nfkb2, Nhlrc1, Nif3l1, Nipsnap1, Nipsnap2, Nit2, Nsf, Nt5dc1, Nubpl, Nudcd2, Nudt16, Nudt16l2, Nudt7, Nup133, Nup37, Oard1, Ocrl, Opa1, Orc3, Oxsm, Palb2, Parl, Parn, Pars2,
Pcbd2, Pcgf6, Pcna, Pdcd10, Pdhb, Pex11b, Pex2, Pex3, Pex7, Phax, Pigb, Pigbos1, Pigc, Pigm, Pigs, Pigw, Pigx, Pik3c3, Pik3r4, Plaa, Plaat1, Plpp6, Pnpo, Pofut1, Polr2b,
Polr2c, Polr2g, Polr3c, Polr3f, Pop4, Pot1a, Pot1b, Ppa2, Ppcs, Ppp1r8, Ppp2r5c, Prdx3, Prkag1, Prmt6, Psma5, Psmc1, Psmc2, Psmd1, Psmd14, Pwp1, Qng1, Rad17, Ramac, Rars1, Rbbp7,
Rbis, Rfc3, Rft1, Rmdn1, Rmp24, Rnf26, Rpa1, Rpl7l1, Rraga, Rtcb, Rtl6, Rtn4ip1, Rwdd2b, Rxylt1, Sc5d, Scaf8, Scrn3, Sdad1, Sdhc, Sec22c, Sephs2, Setd1b, Sf3a3, Skic8, Slc25a46,
Slc30a9, Slc35e3, Slc35g1, Slc38a7, Slc39a11, Slc39a9, Slc4a1ap, Slc67a2, Slc9d1, Smc2, Smim19, Snap29, Snrpb2, Snx2, Snx4, Spcs1, Spdl1, Spdye4a, Spdye4b, Spryd7, Srr, Ssbp1, Steep1, Supt16, Suv39h1,
Swsap1, Taco1, Tarbp1, Tatdn3, Tbcel, Tcfl5, Tgfbrap1, Thumpd3, Tirap, Tmem128, Tmem17, Tmem186, Tmem209, Tmem62, Tmx4, Tomm70a, Top2b, Tram1l1, Trappc11, Trappc13, Trmo, Trmt10c, Trmt5, Tsn, Tsnax,
Tspyl4, Tspyl5, Ttf1, Tubgcp3, Tubgcp5, Txndc9, Txnrd3, Ublcp1, Ubr3, Ubr7, Ufl1, Umps, Unc50, Uprt, Urod, Uros, Usp5, Usp51, Utp11, Utp23, Vdac3, Virma, Vma22, Vps25, Vps33a,
Vps35l, Vps4b, Vrk1, Washc5, Wdhd1, Wdr3, Wdr35, Xrcc5, Yipf5, Zbed3, Zbtb14, Zbtb24, Zbtb6, Zbtb8os, Zc3h13, Zc3h4, Zcchc4, Zcrb1, Zdhhc24, Zdhhc4, Zfp3, Zfp362, Zfp446, Zfp449, Zfp457,
Zfp595, Zfp629, Zfp65, Zfp687, Zfp689, Zfp738, Zfp764, Zfp764l1, Zfp94, Zfp953, Zfy1, Zfy2, Zglp1, Zhx3, Zik1, Zkscan2, Zscan25, Zwilch
